GO term: C5-methylcytidine-containing RNA reader activity
Species: Arabidopsis thaliana
Database: Gene Ontology annotations
Description: A protein adaptor that recognizes and binds an RNA molecule modified by C5-methylcytidine.
Identifier: GO:0062153
Parent terms: is a protein-RNA adaptor activity
Aspect: molecular function
Evidence codes: IBA biological aspect of ancestor; IDA direct assay

Genes annotated directly (1):
- AT4G20350 (oxidoreductase): enables, IDA PMID:32933187

Genes annotated directly: enables, IBA (6):
- AT2G39790 (Mitochondrial glycoprotein family protein)
- AT2G46190 (Mitochondrial glycoprotein family protein)
- AT5G02050 (Mitochondrial glycoprotein family protein)
- AT1G15870 (Mitochondrial glycoprotein family protein)
- AT2G39795 (Mitochondrial glycoprotein family protein)
- AT5G05990 (Mitochondrial glycoprotein family protein)
